Organism: Xenopus tropicalis
Source: Gene Ontology annotations
Aspect: cellular component
Evidence codes: IBA biological aspect of ancestor

Genes annotated directly (1):
- pik3r4 (phosphoinositide-3-kinase regulatory subunit 4): is active in, IBA

GO term: nucleus-vacuole junction
An organelle membrane contact site formed between the vacuole membrane and the outer nuclear membrane. In S. cerevisiae these contacts are mediated through direct physical interaction between Vac8p and Nvj1p.
Identifier: GO:0071561
Synonyms: nucleus-vacuole membrane contact site; NV junction; NVJ
Parent terms: is a organelle membrane contact site
